Organism: Homo sapiens
Source: Enrichr library Rummagene signatures
Set type: gene sets mined from supplementary tables of open-access papers
Resource: https://rummagene.com/

Labelled up (360):
ABCA2, ABCA9, ABCC3, ABHD17C, ABHD4, ABR, ACADL, ACAP2, ACE, ACLY, ADD1, ADD3, ADGRE1, ADI1, ADIPOR1, AHCYL2, AKR1A1, ALDH2, ALDH3A2, ALDH4A1, ANGPTL7, ANK2, ANKFY1, ANKRD13A, ANXA3,
ANXA5, ANXA6, ANXA7, AP1B1, AP1S2, ARB2A, ARF3, ARHGAP19, ARHGAP31, ARL5A, ARPC5, ARRDC3, ARSG, ASB13, ATF2, ATG3, ATP5F1C, ATP6V0D1, ATP6V1A, ATP6V1C1, ATP6V1G1, ATXN10, AVL9, BFSP1, BNIP3,
BNIP3L, BRK1, BTBD7, BZW1, CAB39, CAD, CALM2, CAMK1, CAPZA1, CAPZA2, CAPZB, CAT, CD22, CD2AP, CD63, CD9, CDC42, CETN2, CHCHD2, CHCHD2P9, CHMP2B, CLDN25, CLNS1A, CLTC, CMTM6,
CNBP, CNDP2, CNOT1, CNP, COMMD10, COPA, CREG1, CRYBB1, CRYZ, CSTF2, CTSA, CTSB, CTSS, CYFIP1, DAZAP2, DDB1, DHRS1, DNM2, DOCK11, DOCK2, DPYSL2, DSTN, DYNLT3, EEIG2, EFEMP2,
EIF4G2, EIF5A, EIF5A2, EIF5AL1, FAM174A, FBLIM1, FBXW11, FCGRT, FECH, FIS1, FLNB, FNDC3A, FNIP2, FSCN1, FUNDC1, GAB1, GABARAPL2, GALK2, GBE1, GDI2, GFPT1, GHITM, GLTP, GM2A, GNAI3,
GNG10, GNPDA1, GNPDA2, GOSR2, GPD1L, GPT2, GSTO1, H3-3A, H3-5, HADH, HADHB, HCFC1, HDHD2, HIBADH, HIF1A, HNRNPK, HNRNPUL1, HP1BP3, HPRT1, HSBP1, HSD17B4, IDH3A, IFIH1, IKBKG, IMMP1L,
INPP5D, IPMK, ISOC1, ITCH, ITPR3, JAK1, KCNJ13, KCNJ9, KL, KPNA3, LAG3, LAMP1, LDHB, LGALS9, LGALS9B, LGALS9C, LIPH, LRP11, LY9, LYPD6, LYPLA1, MAG, MAN1C1, MAN2A1, MAP1LC3B,
MAP1LC3B2, MAP2K1, MAT2B, MBNL1, MCRIP1, MDH1, MED28, MFF, MICOS10-NBL1, MIMS2, MLEC, MOB1A, MORF4L1, MPC1, MROH1, MSN, MTCH1, MTPN, MTRR, MYH9, MYL12A, MYL12B, NBL1, NCOA2, NDFIP1,
NECAP2, NEK6, NPL, NPLOC4, NSF, NUCKS1, NUMA1, NUP133, NUP214, NXT2, ODC1, OSTF1, OXCT1, OXR1, PAFAH1B2, PAICS, PAIP2, PAK2, PARP12, PCMTD2, PDE2A, PEBP1, PEX7, PFKFB3, PHYHD1,
PIP4K2A, PITPNA, PJA2, PLD3, PLEKHB2, PLIN3, PLS3, POLR2B, PPP1CA, PPP1CB, PPP2CA, PPP2R1B, PPP2R5C, PPP3R1, PRDX1, PRDX2, PRDX3, PRDX5, PRKACB, PRKAR1A, PRKCI, PRPS2, PSAT1, PSMA1, PSMA6,
PSMB2, PSPC1, PTGR2, RAB11A, RAB11FIP5, RAB18, RAB2A, RAB31, RAB32, RAB5B, RAB6B, RAB8B, RAC1, RAP1B, RAP1BL, RAPSN, RASSF4, RBBP4, RBL2, RCAN3, RCBTB2, RENBP, RGS10, RNF187, RNF5,
RNF7, RPE, RPEL1, RPS3, RSU1, S1PR1, SCP2, SDCBP, SDHA, SDHD, SDK1, SELENOP, SERP1, SGPL1, SIRT2, SKAP2, SKP1, SLC13A4, SLC25A39, SLC25A4, SLC25A5, SLC38A3, SLC40A1, SLC7A10, SMIM14,
SNAP23, SNAP29, SNX10, SPAG9, SPG11, SPG21, SPTSSA, STARD7, SUCLG2, SULF1, SUMO1, SUMO3, TBC1D8, TDRD7, TEF, TEX2, TGFA, TIMP2, TJP2, TLE1, TLN1, TMEM65, TMEM8B, TMEM9B, TMOD3,
TNFAIP2, TNKS2, TOLLIP, TPP1, TPRG1L, TUBA1A, UAP1L1, UBA1, UBE2D3, UBE2G1, UBE2H, UBE2J1, UBL3, UBQLN1, UGP2, ULK2, UQCRC1, USP22, USP8, VAMP3, VAMP7, VAPA, VCP, VDAC2, VPS29,
VPS35, VPS4B, VWA5A, WDFY4, WDR1, WDR7, YWHAB, YWHAQ, YWHAZ, ZFR

Gene set: PMC10121712-41467 2023 37437 MOESM21 ESM.xlsx-LDAM-Up
Study: PMC10121712
